Organism: Xenopus tropicalis
Source: Gene Ontology annotations
Aspect: cellular component
Evidence codes: IBA biological aspect of ancestor; IEA electronic annotation; IMP mutant phenotype; ISS sequence or structural similarity

Genes annotated directly (4):
- akr1a1 (aldo-keto reductase family 1, member A1 (aldehyde reductase)): located in, IEA; ISS
- rhcg (Rh family C glycoprotein): located in, ISS; IEA | is active in, IBA
- shroom2 (shroom family member 2): located in, IMP PMID:16987870; IEA | is active in, IBA
- slc30a6 (solute carrier family 30 (zinc transporter), member 6): located in, ISS

Genes annotated directly: located in, IEA (93):
abcb11.2, abcc12, abcc4, abcc5, abcg8, ace2, acy3, adcy8, adgrg2, ajap1, anxa13, aqp8, atp1b2, atp4b, atp8b1, cd36, cd36l, cdhr2, celsr2, cpo, cpo.4, crb2, dlg1, dll1, dpep1,
dpp4, duox1, duox2, duoxa1, ecrg4, emp2, fxyd1, fzd3, fzd6, gabrp, gpr143, kcne2, kcnk1, kcnk6, kcnk7, LOC100487005, LOC100490370, LOC100492667, LOC100495877, LOC101732808, LOC116406445, LOC116407810, LOC116407811, lrp2, mpdz,
mreg, muc1, naaladl1, notch4, pals1, patj, plb1, pllp, plpp1, ripor2, scnn1a, scnn1b, scnn1g, slc16a1, slc1a1, slc22a5, slc26a1, slc26a2, slc39a3, slc39a4, slc3a1, slc44a4, slc46a1, slc4a10, slc4a8,
slc5a1, slc5a10, slc5a11, slc5a12, slc5a2, slc5a6, slc5a8, slc67a1, slc7a13, slc7a15, slc7a9, slc9a2, slc9a3, slc9b2, spef1, tmem30a, XB5799637, zmynd10

Genes annotated directly: located in, ISS; IEA (5):
cybrd1, dstyk, slc20a2, slc39a14, slc47a2

Genes annotated directly: located in, IEA | is active in, IBA (16):
abcg2, aqp2, aqp5, atp6v1b2, cftr, LOC116407732, podxl, slc12a3, slc15a1, slc15a2, slc31a1, slc34a2, slc34a3, slc4a7, tmem114, umod.3

Genes annotated directly: is active in, IBA (57):
slc6a20 marveld2 pard3b ocln slc12a1 atp6v1b1 slc2a1 umod slc23a2 LOC100491830 LOC116409833 pard6g lrp4 shroom1 slc12a6 slc12a3l hax1 prom3 LOC116408688 LOC116406496 mip slc19a1 slc12a9 aqp2l LOC116407813
abcc2 nherf1 thdl17 pard3 abcg5 slc10a2 amn zfyve9 prom2 LOC101731793 LOC100498108 shroom3 slc2a13 pard6b LOC116409832 nherf4 slc12a2 LOC101732853 slc12a4 nherf2 LOC116407814 ocel1 slc3a2 KIAA1614 slc12a8
shroom4 pdzk1 slc4a2 slco2b1 prom1 trpm6 slc17a5

Further genes annotated to more specific terms (7):
- c2cd2l (C2CD2-like)
- gna13 (guanine nucleotide binding protein (G protein), alpha 13)
- lct (lactase-phlorizin hydrolase)
- lct.2 (lactase, gene 2)
- slc6a19 (solute carrier family 6 (neutral amino acid transporter), member 19)
- slc75a1 (solute carrier family 75 member 1)
- upk1b (uroplakin 1B)

GO term: apical plasma membrane
The region of the plasma membrane located at the apical end of the cell.
Identifier: GO:0016324
Parent terms: is a plasma membrane region; part of apical part of cell
Child terms with annotated genes: brush border membrane (8); intracellular canaliculus (1); external side of apical plasma membrane (2); cytoplasmic side of apical plasma membrane (1); apical plasma membrane urothelial plaque (1)
